Horsepox virus HSPV014b (ankyrin repeats)
Homo sapiens, Enrichr library Virus-Host PPI P-HIPSTer 2020

Set type: human proteins that interact, or are predicted to interact, with a virus or viral protein
Resource: http://phipster.org/

Genes (314):
A8MQB9 A8MYG8 ABTB1 ABTB2 ABTB3 ACAP1 ACAP2 ACAP3 ACBD6 AGAP1 AGAP11 AGAP2 AGAP3 AGAP4 AGAP5 AGAP7P ANK1 ANK2 ANK3 ANKAR ANKDD1A ANKDD1B ANKEF1 ANKFY1 ANKHD1
ANKIB1 ANKK1 ANKLE1 ANKLE2 ANKMY1 ANKMY2 ANKRA2 ANKRD1 ANKRD10 ANKRD11 ANKRD12 ANKRD13A ANKRD13B ANKRD13C ANKRD16 ANKRD17 ANKRD18A ANKRD18B ANKRD19P ANKRD2 ANKRD20A1 ANKRD20A2P ANKRD20A3P ANKRD20A4P ANKRD20A5P
ANKRD20A8P ANKRD22 ANKRD23 ANKRD24 ANKRD26 ANKRD26P1 ANKRD27 ANKRD28 ANKRD29 ANKRD30A ANKRD30B ANKRD30BL ANKRD31 ANKRD33 ANKRD33B ANKRD34A ANKRD34B ANKRD34C ANKRD35 ANKRD36 ANKRD36B ANKRD36C ANKRD37 ANKRD40 ANKRD42
ANKRD44 ANKRD46 ANKRD49 ANKRD50 ANKRD52 ANKRD53 ANKRD54 ANKRD55 ANKRD6 ANKRD60 ANKRD61 ANKRD62 ANKRD63 ANKRD65 ANKRD66 ANKRD7 ANKRD9 ANKS1A ANKS1B ANKS3 ANKS4B ANKS6 ANKZF1 APP ARF6
ARFIP2 ARGFX ASAP1 ASB1 ASB10 ASB11 ASB12 ASB13 ASB14 ASB15 ASB16 ASB18 ASB2 ASB3 ASB4 ASB5 ASB6 ASB7 ASB8 ASB9 ASPG ASZ1 ATM BAG3 BANK1
BARD1 BCL3 BCOR BCORL1 BRCA1 CAMTA1 CAMTA2 CASKIN1 CASKIN2 CASP14 CASP3 CASP7 CASP8 CASP9 CDK1 CDK2 CDK4 CDK6 CDKN2A CDKN2B CDKN2C CDKN2D CDX1 CLIP3 CLPB
CSNK2A1 CTNNB1 CTTNBP2 DAPK1 DGKI DGKZ EGFR EHMT1 EHMT2 ELK3 EP300 ERBB2 ERBB3 ERBB4 ESPN ESPNL EZR FANK1 FEM1A FEM1B FEM1C GABPB1 GABPB2 GAK GIT2
GLS GLS2 GPANK1 GRB2 GRK5 GSK3B HACE1 HECTD1 HIPK1 HSPA4 IBTK ILK INVS KANK1 KANK2 KANK3 KANK4 KIAA1217 KIDINS220 LRRK1 LRRK2 MAP3K10 MAP3K19 MAPK1 MAPK3
MAPK8 MIB1 MIB2 MINK1 MPHOSPH8 MSX2 MTPN MYO16 NFKB1 NFKB2 NFKBIA NFKBIB NFKBID NFKBIZ NKX2-5 NKX2-6 NOTCH1 NOTCH2 NOTCH3 NOTCH4 NUDT12 OSBPL1A OSTF1 OXSR1 PAK2
PDPK2P PHKG2 PIK3AP1 PLA2G6 PLK1 POTEA POTEB POTEB2 POTEC POTED POTEE POTEF POTEG POTEH POTEI POTEJ POTEM PPP1CC PPP1R12A PPP1R12B PPP1R12C PPP1R13B PPP1R16A PPP1R16B PPP1R27
PRICKLE1 PRKACA PRKCD PRKCI PSMC1 PSMD10 Q5SRD3 Q5T2P9 RAD23B RAI14 RBPJ RELA RFXANK RIPK4 RNASEL SF3A1 SFN SHANK1 SHANK3 SLF1 SNCAIP SOWAHB SOWAHC SOWAHD SQSTM1
SRC STAT1 STAT3 STK25 TANC1 TANC2 TEX14 TNKS TNKS2 TNNI3K TONSL TRANK1 TRIM28 TRPA1 TRPC1 TRPC4 TRPC5 TRPC6 TRPV5 TUBA1A TUBA1C TUBB2A TUBB2B TUBB4A TUBB4B
TUBB6 TUBB8 UACA UBC UBD USH1G YWHAB YWHAE YWHAG YWHAH YWHAQ YWHAZ ZDHHC13 ZDHHC17
